Transcription factor: DDIT3 (DNA damage inducible transcript 3)
Species: Homo sapiens
Database: ChEA3 tissue library, hematopoietic
Content: genes co-expressed with the factor in samples of this tissue

Co-expressed genes (300):
RP11-554D15.2 CSHL1 CSH2 GH2 EIF1 CSH1 PGAM1P2 RPL23AP68 AC006499.1 ITSN2 RP11-282M24.1 IGHJ2 GADD45B RP5-1174J21.2 APC2 SKIL ADCY4 RP11-561C5.7 MICB HEXIM2 RESF1 CSRNP1 GTF2IRD1P1 AC009506.2 SH3TC1
PRR13P3 GFI1 RSL24D1P4 ZBTB6 NFIB IQCK BHLHE40 SLC2A3 ANKRD28 AC123900.2 PLK3 NKX6-3 ATF3 ZC3H12A MAP4K5 TNFSF9 SMG1P2 SPRY1 PPP1CB RP11-295B17.6 ARL4A RPS27 SLCO1B3 CARD19 RICTOR
ASB13 YPEL5 TDRD3 GLRX3P2 RP11-506B6.5 HLA-DRB5 ATXN1L TREML3P MCTP1 MED28P2 PPP1R15A RSPH9 FBXO41 TIMM22 FNIP1 RP11-460N20.3 PEX12P1 RBM22P4 PTGS2 PPP1R15B BCL3 SLC44A3 TLE3 NINJ1 SSX2IP
ASLP1 RP4-612C19.1 RP11-361M10.3 AK3P3 MTCO1P54 JUN ID2 RP11-307P22.1 SMOX HNRNPLP1 STX12 CRYL1 ISCA1 UBAP1 AC097523.1 UBC IAH1 MTND4LP2 DOCK5 LRRC26 FAM171B KCNJ13 CTA-246H3.11 ARL8A NT5CP1
MTCO3P8 MAP2K4P1 BNIP3L GABARAPL1 CYP7A1 JUND APOL3 PER1 MTND4P2 KLF7 H1-10 TP53INP2 PELI1 H3-3B RPS23P3 RIOK3 EMP3 BCL6 PAXBP1P1 SLC26A7 TNFSF10 RP11-508N22.11 CASTOR1 AHCTF1 NME2P1
MAP1LC3P NFKBIA RP11-245G13.1 PQBP1 MIDN HCAR3 OSBPL9P1 CABYRP1 HSPA5 TOR1AIP2 TAF9BP1 RGPD5 RIT1 CRY2 CLK3 IRF1 RHOF STX11 TM4SF1 NAMPT TRIB1 DAZAP2 WDR83OS ZFP36 THAP6
GTSF1 JAK3 NFKB2 HMGB1P31 RASL11A CCNL1 PIM3 IRF2BP2 EIF1B CHMP1B SH3BGRL3 LYPD8 HLX TSC22D2 GHC-210E9.2 PZP FOSL2 CDKN2D MTND3P2 KLF10 PFDN5 AC012314.1 AC012314.2 AC012314.3 AC012314.4
AC012314.5 AC012314.6 HOXA5 CYP4F35P MTMR10 RNF10 ULK1 OR14A16 PHF1 CFTR BTG1 ATXN1 S100A16 MTCO1P8 TBK1 NR4A2 NT5CP2 CLK1 PTBP2 JMJD6 CROCCP5 IGHD2-15 RAB3IP SAAL1 C1orf56
NR4A3 RP5-837M10.1 DUSP1 ZNF214 NR1H2 CRACDL PDE6D RHOB HBP1 LINS1 HOXB5 RPS3AP47 VMP1 HOXB3 RPS14 MIDEAS ARID4A RP11-432M8.8 IRS2 ZNF746 GZF1 PCGF5 ZNF211 RP11-397E7.1 RNF19B
GAGE1 IER5 PSMC1P3 PNO1 PLAUR LRRC4C KASH5 RIPK2 RPL6P29 STX5 HIF1A PANX2 EMCN NFKBIZ UBB GADD45A HIGD1AP17 MXD1 STIP1P3 DNASE1L1 SESN2 JUNB GNA13 RP11-487I5.4 H2AC6
CSMD3 GBP2 STX4 TIMM17B TNFAIP3 TAGAP IQSEC2 WTAP IFFO2 SCAF8 CXCL8 TREM1 ATP6V0B CLIC1 DNAJC28 KLF13 SLC4A1APP1 ETF1 PAGE1 RP11-437B10.1 SUSD6 IRF2BPL RP11-475E11.9 RELT KRT19P2
ADAM17 MYL11 ZBTB21 SPATA2L KLHL18 H1-2 SELENOK KLF6 ZNF876P CR848007.5 ZFAND5 HIPK3 RP1-229K20.5 RSRC2 PDE4D PAGE5 NFIL3 RP11-379K17.5 ETV3 DENND5A TSC22D3 RP4-613B23.5 HOXB6 OLFM3 G0S2
